# Abnormal Limb Bud Morphology MP:0005650

Organism: Mus musculus
Source: Enrichr library MGI Mammalian Phenotype Level 4 2024
Set type: genes associated with a phenotype
Resource: http://www.informatics.jax.org/

Genes (46):
- Uqcc3 (ubiquinol-cytochrome c reductase complex assembly factor 3)
- Lrp1 (low density lipoprotein receptor-related protein 1)
- Rexo1 (REX1, RNA exonuclease 1)
- Bloc1s2 (biogenesis of lysosomal organelles complex-1, subunit 2)
- Kif7 (kinesin family member 7)
- Chuk (conserved helix-loop-helix ubiquitous kinase)
- Dync2i2 (dynein 2 intermediate chain 2)
- Grem1 (gremlin 1, DAN family BMP antagonist)
- Cox7c (cytochrome c oxidase subunit 7C)
- Gli3 (GLI-Kruppel family member GLI3)
- Tbx15 (T-box 15)
- Alg10 (ALG10 alpha-1,2-glucosyltransferase)
- Reck (reversion-inducing-cysteine-rich protein with kazal motifs)
- Piezo1 (piezo-type mechanosensitive ion channel component 1)
- Pcsk5 (proprotein convertase subtilisin/kexin type 5)
- Arid3a (AT-rich interaction domain 3A)
- Fgf10 (fibroblast growth factor 10)
- Tmem132a (transmembrane protein 132A)
- Gas1 (growth arrest specific 1)
- St14 (suppression of tumorigenicity 14 (colon carcinoma))
- Jag2 (jagged 2)
- Csnk2a1 (casein kinase 2, alpha 1 polypeptide)
- Mycn (Mycn proto-oncogene, bHLH transcription factor)
- Ift140 (intraflagellar transport 140)
- Nog (noggin)
- Intu (inturned planar cell polarity protein)
- Hand2 (heart and neural crest derivatives expressed 2)
- Sfn (stratifin)
- Stip1 (stress-induced phosphoprotein 1)
- Ift88 (intraflagellar transport 88)
- Rad51d (RAD51 paralog D)
- Ddrgk1 (DDRGK domain containing 1)
- Hand1 (heart and neural crest derivatives expressed 1)
- Rpgrip1l (Rpgrip1-like)
- Mdga2 (MAM domain containing glycosylphosphatidylinositol anchor 2)
- Vhl (von Hippel-Lindau tumor suppressor)
- Tcf7l1 (transcription factor 7 like 1 (T cell specific, HMG box))
- TP63
- T (brachyury, T-box transcription factor T)
- Dnajc16 (DnaJ heat shock protein family (Hsp40) member C16)
- Myo18a (myosin XVIIIA)
- Pbx1 (pre B cell leukemia homeobox 1)
- Dkk1 (dickkopf WNT signaling pathway inhibitor 1)
- Sufu (SUFU negative regulator of hedgehog signaling)
- Pigq (phosphatidylinositol glycan anchor biosynthesis, class Q)
- Rab34 (RAB34, member RAS oncogene family)
